DEVELOPMENTAL DISORDER OF MENTAL HEALTH
Homo sapiens, Enrichr library Jensen DISEASES Curated 2025

Set type: genes associated with a disease
Resource: http://diseases.jensenlab.org/

Genes (68):
SCN2A TMLHE ADNP SMARCE1 RPL10 DNMT3A ARID1B PIGV PPP2R5D ARX PTEN HIVEP2 UBE3A POGZ SLC9A6 SMARCB1 SYN2 ASXL3 GRIN2B SYN1 RELN CNTN4 SMARCC2 SOX4 UBE3B
KATNAL2 PHF8 DPF2 CACNA1H CNTNAP2 DSCAM KCNQ5 EIF4E CHD8 ASH1L MYT1L SMS DYRK1A SOX11 NRXN1 PTCHD1 KDM5B SHANK2 NLGN1 NLGN3 AHDC1 ANK2 PIGO KDM5A CHD2
TBR1 SMARCA4 KCNQ3 PACS1 GABRB3 SYNGAP1 AFF2 SLITRK1 ARID1A ARID2 FOXP2 CTNND2 SETBP1 MECP2 PQBP1 PGAP2 PRPS1 SHANK3
